Relations of Homo sapiens TACO1 in curated interaction databases, through Pathway Commons

TACO1 interacts with AARS2 (BioGRID) [PMID 34079125]; ABCB7 (BioGRID) [PMID 32877691]; ACAD9 (BioGRID) [PMID 32877691]; ACAT1 (BioGRID) [PMID 32877691]; ACOT1 (BioGRID) [PMID 32877691]; ACOT2 (BioGRID) [PMID 32877691]; AFG3L2 (BioGRID) [PMID 32877691]; AIFM1 (IntAct/BioGRID) [PMID 29568061, 34079125]; AK4 (BioGRID) [PMID 32877691]; ALAS1 (BioGRID) [PMID 32877691]; ALDH4A1 (BioGRID) [PMID 32877691]; ALYREF (BioGRID) [PMID 32877691]; ANXA3 (BioGRID) [PMID 35831314]; APP (BioGRID) [PMID 21832049]; ARHGAP26 (IntAct/BioGRID) [PMID 32203420]; ARPC1A (BioGRID) [PMID 35831314]; ATP5F1B (BioGRID) [PMID 32877691]; ATP5IF1 (BioGRID) [PMID 24981860]; ATP5MF-PTCD1 (BioGRID) [PMID 32877691]; ATP5MG (BioGRID) [PMID 32877691]; ATP5PB (BioGRID) [PMID 32877691]; ATP5PD (BioGRID) [PMID 32877691]; ATP5PF (BioGRID) [PMID 32877691]; ATP5PO (BioGRID) [PMID 32877691]; ATPAF1 (BioGRID) [PMID 32877691].
TACO1 interacts with AUH (BioGRID) [PMID 32877691]; AURKAIP1 (IntAct/BioGRID) [PMID 29568061]; BCS1L (BioGRID) [PMID 32877691]; C1QBP (BioGRID) [PMID 32877691]; C1orf35 (BioGRID) [PMID 24981860]; C8orf82 (BioGRID) [PMID 32877691]; CAB39 (BioGRID) [PMID 26344197]; CALCOCO2 (IntAct/BioGRID) [PMID 32296183]; CARS2 (BioGRID) [PMID 32877691]; CCDC90B (BioGRID) [PMID 32877691]; CCNT1 (IntAct/BioGRID) [PMID 24981860]; CHCHD1 (BioGRID) [PMID 32877691]; CIB4 (IntAct/BioGRID) [PMID 32296183]; CKAP4 (BioGRID) [PMID 24981860]; CLPP (BioGRID) [PMID 31056398, 32628020]; CLPX (BioGRID) [PMID 32877691]; COA3 (IntAct) [PMID 23260140]; COX14 (IntAct/BioGRID) [PMID 29568061]; COX15 (BioGRID) [PMID 32877691]; COX4I1 (BioGRID) [PMID 32877691]; COX5A (BioGRID) [PMID 32877691]; COX8A (BioGRID) [PMID 34079125]; CPSF7 (BioGRID) [PMID 24981860]; CRYZ (BioGRID) [PMID 32877691]; CS (BioGRID) [PMID 32877691, 34079125].
TACO1 interacts with CSNK1E (BioGRID) [PMID 24981860]; CTTN (BioGRID) [PMID 24981860]; DAP3 (BioGRID) [PMID 32877691]; DBT (BioGRID) [PMID 32877691]; DDX28 (BioGRID) [PMID 32877691]; DDX42 (BioGRID) [PMID 24981860]; DDX56 (BioGRID) [PMID 24981860]; DHFR (BioGRID) [PMID 35831314]; DHX30 (BioGRID) [PMID 32877691]; DLAT (BioGRID) [PMID 32877691]; DLST (BioGRID) [PMID 32877691]; DNAJC15 (BioGRID) [PMID 33957083]; DNAJC19 (BioGRID) [PMID 33957083]; DNAJC28 (BioGRID) [PMID 33957083]; DR1 (IntAct) [PMID 32814053]; EARS2 (BioGRID) [PMID 32877691]; ECHS1 (BioGRID) [PMID 32877691]; ECSIT (BioGRID) [PMID 32877691]; ELAC2 (BioGRID) [PMID 32877691]; ELOA (BioGRID) [PMID 24981860]; ERAL1 (BioGRID) [PMID 32877691]; ERCC6 (BioGRID) [PMID 31722399]; ETFA (BioGRID) [PMID 32877691]; ETFB (BioGRID) [PMID 32877691]; EXD2 (BioGRID) [PMID 32877691].
TACO1 interacts with FASTKD2 (BioGRID) [PMID 32877691]; FASTKD3 (BioGRID) [PMID 32877691]; FASTKD5 (BioGRID) [PMID 32877691]; FHIP2B (IntAct) [PMID 34882091]; FOXD4 (BioGRID) [PMID 25609649]; FTSJ1 (IntAct) [PMID 17353931]; GADD45GIP1 (BioGRID) [PMID 32877691]; GAPDH (BioGRID) [PMID 26344197]; GATB (BioGRID) [PMID 32877691]; GATC (BioGRID) [PMID 32877691]; GATD3 (BioGRID) [PMID 32877691]; GCDH (BioGRID) [PMID 32877691]; GFM1 (BioGRID) [PMID 32877691]; GFM2 (BioGRID) [PMID 32877691]; GLS (BioGRID) [PMID 32877691]; GLUD1 (BioGRID) [PMID 32877691]; GOLGA6L9 (IntAct/BioGRID) [PMID 32296183]; GRSF1 (BioGRID) [PMID 29395067, 32877691]; GTF3C3 (IntAct) [PMID 32814053]; GTPBP10 (BioGRID) [PMID 32877691]; GUF1 (BioGRID) [PMID 32877691]; HINT2 (BioGRID) [PMID 32877691]; HNF4A (BIND) [PMID 14988562]; HNRNPAB (BioGRID) [PMID 32877691]; HNRNPDL (BioGRID) [PMID 32877691].
TACO1 interacts with HNRNPL (BioGRID) [PMID 32877691]; HNRNPUL1 (BioGRID) [PMID 32877691]; HOXA5 (BioGRID) [PMID 24981860]; HPDL (BioGRID) [PMID 22939629]; HSCB (IntAct/BioGRID) [PMID 28380382, 33957083]; HSD17B10 (BioGRID) [PMID 32877691]; HSDL2 (BioGRID) [PMID 32877691]; HSPD1 (IntAct/BioGRID) [PMID 29568061]; HTRA4 (IntAct/BioGRID) [PMID 31470122]; IARS2 (BioGRID) [PMID 32877691]; IBA57 (BioGRID) [PMID 32877691]; IMMP1L (IntAct/BioGRID) [PMID 31617661]; IMMP2L (IntAct/BioGRID) [PMID 31617661]; INS (BioGRID) [PMID 32457219]; ITPR3 (BioGRID) [PMID 32877691]; KGD4 (BioGRID) [PMID 32877691]; KNOP1 (BioGRID) [PMID 24981860]; KRT31 (IntAct/BioGRID) [PMID 32296183]; KRT34 (IntAct/BioGRID) [PMID 32296183]; KRT40 (IntAct/BioGRID) [PMID 32296183]; LARS2 (BioGRID) [PMID 32877691]; LETM1 (BioGRID) [PMID 32877691]; LNX1 (IntAct/BioGRID) [PMID 32296183]; LONP1 (BioGRID) [PMID 32877691]; LRPAP1 (BioGRID) [PMID 24981860].
TACO1 interacts with LRPPRC (BioGRID) [PMID 32877691]; LRRK2 (IntAct) [PMID 31046837]; LYAR (BioGRID) [PMID 24981860]; LYRM4 (BioGRID) [PMID 32877691]; MCU (BioGRID) [PMID 32877691]; MCUB (BioGRID) [PMID 32877691]; MCUR1 (BioGRID) [PMID 32877691]; MDFI (IntAct/BioGRID) [PMID 32296183]; MDH2 (BioGRID) [PMID 32877691]; MECP2 (BioGRID) [PMID 24981860]; METTL15 (BioGRID) [PMID 32877691]; METTL17 (BioGRID) [PMID 32877691]; MFAP1 (BioGRID) [PMID 24981860]; MGST3 (IntAct) [PMID 29568061]; MMAB (BioGRID) [PMID 32877691]; MOB1A (BioGRID) [PMID 35831314]; MRM1 (BioGRID) [PMID 29568061]; MRM3 (BioGRID) [PMID 32877691]; MRPL1 (BioGRID) [PMID 32877691]; MRPL10 (BioGRID) [PMID 32877691]; MRPL11 (BioGRID) [PMID 32877691]; MRPL12 (BioGRID) [PMID 32877691]; MRPL13 (BioGRID) [PMID 32877691]; MRPL15 (BioGRID) [PMID 32877691]; MRPL16 (BioGRID) [PMID 32877691].
TACO1 interacts with MRPL17 (BioGRID) [PMID 32877691]; MRPL18 (BioGRID) [PMID 32877691]; MRPL19 (BioGRID) [PMID 32877691]; MRPL2 (BioGRID) [PMID 32877691]; MRPL20 (BioGRID) [PMID 32877691]; MRPL21 (BioGRID) [PMID 32877691]; MRPL22 (BioGRID) [PMID 32877691]; MRPL23 (BioGRID) [PMID 32877691]; MRPL24 (BioGRID) [PMID 32877691]; MRPL27 (BioGRID) [PMID 32877691]; MRPL28 (BioGRID) [PMID 32877691]; MRPL3 (BioGRID) [PMID 32877691]; MRPL37 (BioGRID) [PMID 32877691]; MRPL38 (BioGRID) [PMID 32877691]; MRPL39 (BioGRID) [PMID 32877691]; MRPL4 (BioGRID) [PMID 32877691]; MRPL40 (BioGRID) [PMID 32877691]; MRPL41 (BioGRID) [PMID 32877691]; MRPL42 (BioGRID) [PMID 32877691]; MRPL43 (BioGRID) [PMID 32877691]; MRPL44 (BioGRID) [PMID 32877691]; MRPL45 (BioGRID) [PMID 32877691]; MRPL46 (BioGRID) [PMID 32877691]; MRPL47 (BioGRID) [PMID 32877691]; MRPL48 (BioGRID) [PMID 32877691].
TACO1 interacts with MRPL49 (BioGRID) [PMID 32877691]; MRPL50 (BioGRID) [PMID 32877691]; MRPL51 (BioGRID) [PMID 32877691]; MRPL52 (BioGRID) [PMID 32877691]; MRPL53 (BioGRID) [PMID 32877691]; MRPL55 (BioGRID) [PMID 32877691]; MRPL58 (BioGRID) [PMID 32877691]; MRPL9 (BioGRID) [PMID 32877691]; MRPS10 (BioGRID) [PMID 32877691]; MRPS11 (BioGRID) [PMID 24981860, 32877691]; MRPS12 (BioGRID) [PMID 32877691]; MRPS14 (BioGRID) [PMID 32877691]; MRPS16 (BioGRID) [PMID 32877691]; MRPS17 (BioGRID) [PMID 32877691]; MRPS18A (BioGRID) [PMID 32877691]; MRPS18B (BioGRID) [PMID 32877691]; MRPS18C (BioGRID) [PMID 32877691]; MRPS2 (BioGRID) [PMID 32877691]; MRPS22 (BioGRID) [PMID 32877691]; MRPS23 (BioGRID) [PMID 32877691]; MRPS24 (BioGRID) [PMID 32877691]; MRPS25 (BioGRID) [PMID 32877691]; MRPS26 (BioGRID) [PMID 32877691]; MRPS27 (BioGRID) [PMID 32877691]; MRPS28 (BioGRID) [PMID 32877691].
TACO1 interacts with MRPS30 (BioGRID) [PMID 32877691]; MRPS31 (BioGRID) [PMID 32877691]; MRPS33 (BioGRID) [PMID 32877691]; MRPS34 (BioGRID) [PMID 32877691]; MRPS35 (BioGRID) [PMID 32877691]; MRPS5 (BioGRID) [PMID 32877691]; MRPS6 (BioGRID) [PMID 32877691]; MRPS7 (BioGRID) [PMID 32877691]; MRPS9 (BioGRID) [PMID 32877691]; MRRF (BioGRID) [PMID 32877691]; MTERF3 (BioGRID) [PMID 32877691]; MTFMT (BioGRID) [PMID 32877691]; MTG1 (BioGRID) [PMID 32877691]; MTG2 (BioGRID) [PMID 32877691]; MTIF2 (BioGRID) [PMID 32877691]; MTIF3 (BioGRID) [PMID 32877691]; MTNAP1 (BioGRID) [PMID 32877691]; MTRES1 (BioGRID) [PMID 32877691]; MTRF1 (BioGRID) [PMID 32877691]; MTRF1L (BioGRID) [PMID 32877691]; MTRFR (BioGRID) [PMID 32877691]; MTUS2 (IntAct/BioGRID) [PMID 32296183]; NDUFA12 (BioGRID) [PMID 32877691]; NDUFA2 (BioGRID) [PMID 32877691]; NDUFA5 (BioGRID) [PMID 32877691].
TACO1 interacts with NDUFA6 (BioGRID) [PMID 32877691]; NDUFA7 (BioGRID) [PMID 32877691]; NDUFA9 (BioGRID) [PMID 32877691]; NDUFAB1 (BioGRID) [PMID 32877691]; NDUFAF1 (BioGRID) [PMID 32877691]; NDUFAF2 (BioGRID) [PMID 32877691]; NDUFAF3 (BioGRID) [PMID 32877691]; NDUFAF4 (BioGRID) [PMID 32877691]; NDUFS1 (BioGRID) [PMID 32877691]; NDUFS2 (BioGRID) [PMID 32877691]; NDUFS3 (BioGRID) [PMID 32877691]; NDUFS4 (BioGRID) [PMID 32877691]; NDUFS6 (BioGRID) [PMID 32877691]; NDUFS7 (BioGRID) [PMID 32877691]; NDUFS8 (BioGRID) [PMID 32877691]; NDUFV1 (BioGRID) [PMID 32877691]; NDUFV2 (BioGRID) [PMID 32877691]; NDUFV3 (BioGRID) [PMID 32877691]; NFS1 (BioGRID) [PMID 32877691]; NGRN (BioGRID) [PMID 32877691]; NHERF2 (BioGRID) [PMID 22939629]; NIPSNAP1 (BioGRID) [PMID 32877691]; NME4 (BioGRID) [PMID 32877691]; NSRP1 (BioGRID) [PMID 24981860]; NT5DC2 (BioGRID) [PMID 32877691].
TACO1 interacts with OAT (BioGRID) [PMID 32877691]; OGDH (BioGRID) [PMID 32877691]; OTC (BioGRID) [PMID 32877691]; OXA1L (BioGRID) [PMID 32877691]; PAM16 (BioGRID) [PMID 32877691]; PARL (IntAct/BioGRID) [PMID 31617661]; PDE12 (BioGRID) [PMID 32877691]; PDHA1 (BioGRID) [PMID 32877691, 34079125]; PDHB (BioGRID) [PMID 32877691]; PDHX (BioGRID) [PMID 32877691]; PDIA6 (BioGRID) [PMID 24981860]; PDK1 (IntAct/BioGRID) [PMID 29568061]; PDK3 (BioGRID) [PMID 32877691]; PDPR (BioGRID) [PMID 32877691]; PHB1 (BioGRID) [PMID 32877691]; PHF3 (BioGRID) [PMID 24981860]; PHF6 (BioGRID) [PMID 24981860]; PIP4K2A (BioGRID) [PMID 24981860]; PLEKHA4 (BioGRID) [PMID 31091453]; PMPCA (BioGRID) [PMID 32877691]; PMPCB (BioGRID) [PMID 32877691]; PNPT1 (BioGRID) [PMID 32877691]; POLDIP2 (BioGRID) [PMID 32877691]; POLG (BioGRID) [PMID 32877691]; POLRMT (BioGRID) [PMID 32877691].
TACO1 interacts with PPIF (BioGRID) [PMID 32877691]; PPIL4 (BioGRID) [PMID 24981860]; PPP1R10 (BioGRID) [PMID 24981860]; PPP1R16B (IntAct/BioGRID) [PMID 32296183]; PRORP (BioGRID) [PMID 32877691]; PRPF3 (BioGRID) [PMID 24981860]; PRPF38A (BioGRID) [PMID 24981860]; PRPF38B (BioGRID) [PMID 24981860]; PRPF4 (BioGRID) [PMID 24981860]; PTCD3 (BioGRID) [PMID 32877691]; PYCR1 (BioGRID) [PMID 32877691]; PYCR2 (BioGRID) [PMID 32877691]; QRSL1 (BioGRID) [PMID 32877691]; RBM25 (BioGRID) [PMID 24981860]; RBMX (BioGRID) [PMID 32877691]; RHOG (BioGRID) [PMID 31871319]; RINT1 (IntAct/BioGRID) [PMID 32296183]; RMND1 (BioGRID) [PMID 32877691]; RPS21 (BioGRID) [PMID 24981860]; RPUSD3 (BioGRID) [PMID 32877691]; RPUSD4 (BioGRID) [PMID 32877691]; RRP1B (BioGRID) [PMID 24981860]; RTN4IP1 (BioGRID) [PMID 32877691]; SAT1 (IntAct/BioGRID/HPRD) [PMID 16189514, 32296183]; SEC22B (BioGRID) [PMID 22939629].
TACO1 interacts with SF3B4 (BioGRID) [PMID 24981860]; SFXN1 (IntAct/BioGRID) [PMID 29568061]; SHMT2 (BioGRID) [PMID 32877691]; SLC30A9 (BioGRID) [PMID 32877691]; SLIRP (BioGRID) [PMID 32877691]; SLTM (BioGRID) [PMID 24981860]; SPOUT1 (BioGRID) [PMID 24981860]; SSBP1 (BioGRID) [PMID 32877691]; STOML2 (BioGRID) [PMID 32877691]; SUCLA2 (BioGRID) [PMID 32877691]; SURF1 (BioGRID) [PMID 32877691]; TAF2 (BioGRID) [PMID 24981860]; TBRG4 (BioGRID) [PMID 32877691]; TEFM (BioGRID) [PMID 32877691]; TFAM (BioGRID) [PMID 32877691]; THG1L (BioGRID) [PMID 32877691]; TIMM29 (BioGRID) [PMID 32877691]; TIMM44 (BioGRID) [PMID 32877691]; TM9SF3 (BioGRID) [PMID 32877691]; TMA16 (BioGRID) [PMID 24981860]; TMEM70 (BioGRID) [PMID 32877691]; TOX4 (BioGRID) [PMID 24981860]; TRAP1 (BioGRID) [PMID 34079125]; TRIM23 (IntAct/BioGRID) [PMID 32296183]; TRIM27 (IntAct/BioGRID) [PMID 32296183].
TACO1 interacts with TRIM28 (BioGRID) [PMID 29955894]; TRIM67 (BioGRID) [PMID 36215168]; TRMT10C (BioGRID) [PMID 32877691]; TRMT61B (IntAct/BioGRID) [PMID 29568061]; TRUB2 (BioGRID) [PMID 32877691]; TSFM (BioGRID) [PMID 32877691]; TUFM (BioGRID) [PMID 32877691]; TWNK (BioGRID) [PMID 32877691]; VARS2 (BioGRID) [PMID 32877691]; VWA8 (BioGRID) [PMID 32877691]; WDR5 (BioGRID) [PMID 33022573]; YY1 (BioGRID) [PMID 24981860]; ZRANB1 (BioGRID) [PMID 35944360].